Gene set: rectal cancer cell
Species: Homo sapiens
Database: Harmonizome dataset TISSUES Text-mining Tissue Protein Expression Evidence Scores
Description: Cancer cell of the rectum. (BRENDA Tissue and Enzyme Source Ontology, BTO_0000193)
Set type: tissue
Association: protein-tissue associations from automated text-mining of biomedical literature
Measurement: association by text-mining

Genes (296):
CALCOCO2, SPACA5, TP53, TYMS, ABCB1, ISCU, CASP3, BAX, VIP, FAM161B, NQO1, SI, PDAP1, NUDT14, SPANXB1, PEBP4, ANXA5, CDH1, CDKN1A, DNAJB8, VSIR, SULT1C3, MLF2, HPD, GSTA1,
CDC14B, CA7, JUN, OSGIN2, RALY, ANG, SPANXA2, SPANXA1, B3GALT1, PTGS2, BCL2L1, GSTA3, CCND1, CASP9, GSTA4, CASP8, GSTA2, GLB1, XAGE2, TNFSF10, TEX15, KRT24, AKT1, FN1, CEACAM5,
MMP7, MUC2, NR1I2, BNIP3, FASLG, DPP4, ODC1, PFKFB3, HRAS, BNIP3L, SLCO6A1, QTRT1, ABCC3, SPN, CLIC5, CCNG2, PARP1, ALPG, PDCD4, ALPL, SEPHS2, ALPP, ST6GALNAC3, GOLGA5, TNF,
UBR2, CNN2, PCNP, CAMK2N2, PROM1, NECTIN4, PSMB6, ST3GAL1, CDK4, ALKBH3, RTEL1, MAP2K4, CCNB2, GSTA5, IRAG2, IL17C, TMPRSS15, HPSE, AAMP, CEBPG, KRT38, MMP2, SRC, EIF4E, MAGEB2,
KRAS, NFE2L3, PRSS30P, SEPHS1, CEMIP, CALB2, TDRD1, NTSR1, SELENOK, CYP3A4, ASCC3, CDH3, TXNDC17, SYMPK, CCNB1, EPCAM, CD59, CTNND1, ST3GAL2, CDK6, MRPS7, DUOXA2, ESR2, LGALS3, PF4V1,
RNH1, NRAS, SLC51B, ENSA, LGALS7, ST6GAL1, MAGEA12, MMP9, CD44, MUC1, PIK3R3, IRF1, MLH1, ST3GAL5, IFNA1, MYO1B, SELE, CDK2, GSTM5, MDK, ITGA6, CT45A1, NONO, CSK, UGT1A10,
LCT, GUK1, MT1F, IGFBP2, PCNA, CDKN1B, TIAM1, MVP, DDX6, CDKN2A, KLK14, CTHRC1, SLC16A1, MIR185, BUB1B, BNIP2, ABCG2, TNFRSF12A, ENDOG, PAGE5, CDX2, TPTE, KRT18, HMGN2, NOCT,
FADD, DHFR, CAT, ITGA9, SULT1A2, GPX2, ABCC2, GSTZ1, CASP7, APAF1, SUPT20H, FOLR2, WEE1, GAGE1, TANK, DNTT, CYP2F1, TGFB1, XAGE1B, SLC16A4, UGT1A6, CDK1, HSP90AA1, MCRIP2, NRP1,
VDR, ICAM1, HOXB9, SELENON, SLC16A3, C2, IDE, AIFM1, IGFBP6, SLC51A, BSG, PPIG, SPINK1, CPA1, CRYZ, CLDN8, TNFRSF1A, FOLR1, FXYD3, YBX3, MT1X, HSPA4, EGFR, ANTXR2, VANGL1,
TNFRSF10B, CCND3, DDIT3, RPL22, UCHL3, GSTO1, FGF1, RAC1, GSTM2, MCM3, HGF, YBX1, TERT, IL2, PPARG, BIRC5, MLPH, TSPO, GAGE12I, ITGB4, NTS, PIP, DDX47, CHRM3, NR1I3,
FABP9, CCM2, ANPEP, NLRC4, PTK6, DKKL1, SLC39A4, GUSB, ATF3, KCNE3, CTTN, ALDOC, MIR22, SMAD2, PIK3R1, MSH2, ITGAL, BAGE2, NFYA, KRT20, KRT7, SELENOW, ART1, CLIC1, ALDOB,
FFAR2, FUT2, AKAP12, KRT8, TNNI3, CANX, MMP26, FTCD, FZD7, CLDN4, MIR10B, ING1, EPHA1, NOX1, ESR1, TOP1, SMAD4, RNASEH2A, GSTP1, FOS, AR
